Myosin light chain kinase 2 (MYLK2)
Therapeutic Target Database, literature-reported target

Gene: MYLK2
Synonyms: MYLK2
EC number: EC 2.7.11.18
Function: Implicated in the level of global muscle contraction and cardiac function. Phosphorylates a specific serine in the N-terminus of a myosin light chain.

Drugs by highest clinical status
Investigative: GSK2606414 (inhibitor)
